Organism: Mus musculus
Source: miEAA, MNDR mature

microRNAs (26):
mmu-miR-98-5p, mmu-let-7c-5p, mmu-let-7g-5p, mmu-let-7f-5p, mmu-let-7k, mmu-let-7d-3p, mmu-let-7c-1-3p, mmu-let-7f-1-3p, mmu-let-7e-3p, mmu-let-7i-5p, mmu-let-7a-2-3p, mmu-let-7e-5p, mmu-let-7f-2-3p, mmu-miR-34a-5p, mmu-let-7c-2-3p, mmu-let-7g-3p, mmu-miR-21a-5p, mmu-miR-148a-3p, mmu-let-7b-5p, mmu-let-7a-5p, mmu-let-7a-1-3p, mmu-let-7b-3p, mmu-let-7i-3p, mmu-miR-221-3p, mmu-let-7j,
mmu-let-7d-5p

microRNA set: Liver Neoplasms
